Organism: Homo sapiens
Source: GTRD 20.06 (part 1 of 5)
Method: at least one ChIP-seq meta-cluster of the factor in the promoter, -1000 to +100 bp from the transcription start site

Bound genes (15430):
DLGAP5 ELF2 RPL29P34 ANXA8 CCDC88B ZNF484 PHKG2 ENSG00000253653 AL357033.3 GPD2 RECQL4 ENSG00000264970 KIAA1671 PIGB C2-AS1 ENSG00000162840 LINC01482 EDN2 MIGA1 TNNT1 GMEB1 SKIC8 KATNA1 CBR3-AS1 LOXL4
HID1 ABTB1 ISYNA1 AC104521.1 PGM2L1 ENSG00000267278 MAP1B MIR5587 RPS13 TMEM60 PIGBOS1 ENSG00000263748 MYO1B AC073957.2 LDB3 ENSG00000234685 PEX19 ENSG00000279015 AC008083.3 MIR152 NBR1 NAV2 ENSG00000255760 CFAP144 AC018761.3
PCID2 MIR3147HG MRPL44 ENSG00000276116 C1RL RTKN2 PDGFB SLC30A1 ENSG00000258017 TNFSF12-TNFSF13 ENSG00000232756 WARS1P1 LINC01547 DNAJC5 RRAGC TGDS FBXL17 SLC35G1 ENSG00000260927 CASP10 CD72 ILRUN-AS1 MYH14 GNMT NEK3
AC003965.2 AC022613.2 LOC105372295 PTGES3 RGCC TNS1 ENSG00000228695 USP7-AS1 FBXO2 CCNE1 NDUFS4 MAN1C1 NDUFC1 LINC01888 AP003472.2 PHF11 B4GAT1-DT ZNF219 ENSG00000132204 CSDE1 RPF1 SPATA12 CDH2-AS1 E2F2 TC2N
AC015961.1 CAPSL MYCBP2 ERCC1 ENSG00000272346 GMEB2 HPS3 ENSG00000264057 ENSG00000279283 AL365181.4 ENSG00000251682 CSTF2T NPTXR HOGA1 AC117394.2 R3HDM2 ENSG00000213904 LINC01514 GBP6 CC2D1B GINS3 ZDHHC16 NLRP1 C1QTNF6 NUDT1
VTCN1 LOC124902280 NAA10 AC079305.3 MIR4733 NUP88 PDGFD HNRNPCP8 RNU6-813P OAS3 BLOC1S4 C6orf132 BUD13 INPP5E LINC00240 RUSF1 SGCB AL365436.2 AP001469.3 ANKRD33BP1 RPS6KA4 RPLP2 ALG1L10P IFT38 REEP4
TBP TMEM184C ZIC4 PPP2R3B TBC1D14 SEC23A-AS1 THBS3-AS1 CCDC127 ATP9B SH3KBP1 IRX2 TOX-DT ENSG00000197912 RAB33B-AS1 TRIP4 TP53BP1 ENSG00000260860 BCL11A SNORD19 SYCP2 SECISBP2L INTS4 ACIN1 PPM1D CNBP
ENSG00000232117 FOCAD-AS1 ZNF180 EHD2 HEXIM2-AS2 ENSG00000255326 ZMYND15 FSD1 ZNF547 AC087749.2 CXCL1 TRAK1 ENSG00000283549 LOC100420983 ENSG00000244245 USP49 AGAP2 MRPS9-AS1 AP005273.1 VSIR BOLA3 ENSG00000250914 RBFOX2 MAN2A2 RPS4XP3
RNF135 ZC3HAV1 LIN52 TINF2 AP000942.2 PPM1K ENSG00000196933 CACNB3 SPARCL1 ENSG00000250622 OTUD4 MTMR2 SAMD11 ZNF516-AS1 TMEM121 AP005432.2 ANKRD20A8P AC011601.1 CEP170 RAD9B ZNF283 AC097713.1 ENSG00000260572 AC083801.2 PRRT1B
AC092653.1 ENSG00000196096 ZNF527 ATP6V1G1P2 OR2F2 GOLGA7 PDE7A TMEM14C ENSG00000242911 LINC02582 HSPB1 WTAP AP001025.1 DLX1 ELK1 TUBG2 ENSG00000225401 ZNF670 POLR1A ITGB2 YWHAH SNX21 ENSG00000271698 CLDN14-AS1 RCAN3
TMCC1 KCNN2 SENP7 FCHO2 ENSG00000279227 MIR3188 ALPK1 POLR2H AC009088.3 GFAP AC106037.3 PSD3 SIK2 SCYL1 ENSG00000235286 ENSG00000248821 ENSG00000229932 UNC5B CARHSP1 FHL1P1 FOXN2 ZNF408 TCEA1 FGF18 ENSG00000273154
NKAIN1 AF213884.3 AC106739.1 NUP107 ITFG2 TLX1 IER3IP1 LYPD3 TMBIM4 MANF TMEM150A ENSG00000261553 AC116025.2 STX1B LIN7B DIDO1 TRAF3IP2 ACBD5 RAPGEFL1 CS CNKSR3 AP3S2 DSCR8 AC010973.2 MMP11
ECD TMX3 ANTKMT EGFL8 KLKP1 RPL21 CPNE3 NQO1-DT GOT2P3 KIAA1217 MIR5696 AC022167.2 PITRM1 LOC100506271 PRANCR ZNF561 ULK3 ENSG00000253852 ACADSB DRC3 IMPDH1 TAF10 GATAD1 SLC44A2 STON1-GTF2A1L
NOCT ENSG00000218313 LINC03013 PAX8 CRAMP1 ENSG00000232202 ZMIZ2 RPS7 SNX32 LOC124900246 EPS8L2 DANT2 TTLL9 BUB3 ENSA CNOT3 DYRK1A PROCA1 ENSG00000202260 PTRH2 TIAM1-AS1 LINC00862 AATBC AC080078.1 DISP2
ATP6AP1-DT MID2 FTL SMG1 PSMA3 FOS ENSG00000223799 ZFP2 PAX2 FIBIN FGD2 VEZF1 MMEL1 AL117335.1 RNF157-AS1 TEX36 AKR1A1 DPY19L2 SCARB2 GPR158 PEX11B VEGFB ZNF415 MIR375 HEXIM2
ENSG00000266904 ENSG00000263627 GRWD1 DESI2 GCAWKR NAPA CCDC91 MECR OTULIN-DT ATP6V0A2 HSPB2 ENSG00000232559 USP20 NR1H3 ENSG00000111780 CUL5 MINDY2 ENSG00000269038 OVOL2 AL049629.1 LINC02247 JAKMIP2 PPHLN1 GSTCD SUPT3H
PDCD6IP EFTUD2 MIR548XHG LINC02898 HNRNPR TMEM63A VXN DDC-AS1 ENSG00000232874 AGO1 PLK1 SCAF1 SNX7 RNF38 MPDU1 ZNF425 SYNRG P3H1 LBX2 ENSG00000259461 S100A10 POGLUT1 AP5B1 WDFY4 ATP6V1F
FOXO1 DPP4 SETD6 USP19 PROM1 LRCH4 PHKA1 FBXL14 C9orf163 TSGA10 TTC9 ZNF138 RUSC1-AS1 EIF3M SH3TC2 ENSG00000279962 FOXJ2 RRP1B TRIM65 HEXIM1 RAB3GAP2 LINC02611 MESP1 BMS1P4 RBM12B
FLAD1 KCNIP2-AS1 TMEM79 ZNF789 NDUFB10P2 GTPBP2 ZNF580 LINC02569 COL12A1 ENSG00000236021 LINC00706 OTUD6B SEC14L5 RPL13AP16 LINC01844 EEF1B2 ABCG2 KIF1B NCKAP1 ARPC3 ARL14 MIR219A1 TGOLN2 CWF19L2 RAPGEF5
MIRLET7I ENSG00000255050 TNRC18 LOC124903670 PRKDC QRFP ZNFX1 LRP6 ENSG00000273596 GM2A ZNF432 IGLVVII-41-1 KLHL12 ENSG00000259669 CBX4 ACSM3 GPR37 APH1B LEF1 MADCAM1 KPNB1-DT GPATCH11 NEIL1 MIR4497 SPEF1
IL1R1-AS1 LINC01833 ENSG00000277524 KATNBL1 LYST OR10S1 NUP62 ARV1 CCDC121 HSD17B4 MIR6853 DIO2 MMS19 ACOT2 ACTB NT5DC3 TNIP2 PARP12 CLK3 ZNF181 ENSG00000274732 LINC02848 PLEKHA1 CEBPZ GREB1
TINCR STRADB LOC105371083 ENSG00000269737 RNF139 FAM193A ARSG TCF7L2 CBFA2T2 CHTOP AC067930.1 DGCR8 ENSG00000267582 BCL3 PCED1A ENSG00000231793 EEF1D SYNGAP1 CPE KDSR PROSER1 GPC6 ATP6V0A1 AF121898.1 CHKB
CRTC2 ENSG00000272459 PNN SEPTIN7-DT AC073263.2 YBX3 SRRM2 ACAD9 ENSG00000260908 MRPS16 CRABP2 SLC7A5 ENSG00000259867 RBM4 AHNAK MIR3613 SEPTIN7P2 AC091820.2 FRS2 PRICKLE1 FBXL3 CTNND2 NDUFA5 IMPA2 ADH4
ROBO3 AC008147.1 RASSF9 PRPF8 ENSG00000280139 FAM219A RNF213-AS1 LOC124904890 LOC124903523 NCOA2 KDM6B GABBR2 DUSP16 BCL2L13 AC011468.3 NPEPPS GEM STAU2-AS1 RPL7P56 ANAPC15 ENSG00000248740 VPS51 C2CD4D SORD MEN1
ENSG00000257489 IQCE MTAP CASP9 MOCS2-DT NME1-NME2 ZNF766 LOC100288637 APOBEC3H NR1D2 GPX4 NPHP4 ENSG00000196295 PRDM11 MYNN KLHL25 ENSG00000230658 CETN3-AS1 RMDN3 ACVR2A CERS6 ATG13 CADM1 CFAP206 ENSG00000275198
CUTC TEX30 CYP4F8 ZNF833P FNTA AC007881.2 AC134312.6 VPS25 ASNSD1 ENSG00000273259 LOC105369306 ANKS1A ENSG00000254893 AP006748.1 TMEM92 AC090617.3 C5orf15 LINC02981 ZNF721 TRPC1 PLEK2 SEC11C KDM2B LRRC78P ADRA2A
NET1 ENSG00000257146 AC087620.1 MAMDC2-AS1 SIRT1 LINC02532 LAMTOR4 SSTR5-AS1 IRF5 BRF1 ENSG00000228144 ARID3C ZNF618 LINC02851 TTC28 NXPH1 LINC02082 GAS2L2 NUP93 AC040977.1 USF2 B4GALNT3 SLC39A7 SMIM14 LOC124906209
ZBTB42 TSSK6 TMED3 PPP2R5A CAMTA1 RPN1 SNORD60 SMCO2 ACBD4 LINC02747 EFNA1 SNRPD3 IVL ENSG00000139323 LINC02323 LINC02843 AL138895.1 CDV3 SLC44A3 IL17RE NARS2 TUBB RNU6-921P VPS28 XPO4
TEDC2 PRR15L LOC105373418 ATG4B SCOC DMTN VPS16 PLCG1 FREM2 MTHFD1 MIR3137 CDK17 WDR37 ZNF529 TARDBP FGD5-AS1 TRIM59-IFT80 ARF6 MYORG TEDC1 NEO1 ENSG00000262294 BLOC1S2 GALNT18 AP3M2
ENSG00000272662 AURKAIP1 RRP8 RRAGC-DT SETDB2 MBTD1 AL357314.1 ENSG00000260519 NR2F1-AS1 TRIP13 CLDN3 ENSG00000279422 ITFG2-AS1 FCF1 ADAMTS15 PGAM5 PRKCZ-DT TMEM116 MIR4280 SLC71A3P SPAG17 LTBR SLC22A14 MRPL55 IPO9-AS1
AC068987.3 OMA1 FAM221A DDX60L TRAJ7 SPRTN ENSG00000245281 ENSG00000232118 CD320 PIK3R5-DT RAB5IF SLC15A3 PTPRJ BAIAP2-DT MYO3B THAP9-AS1 ATP4A GAK LINC02577 SOX6 AC092567.1 GFRA1 TMED7-TICAM2 ZNF583 ENSG00000272762
ENSG00000227543 PHC1 DAGLB FSTL5 KIAA1958 AC005342.1 PLXNB2 CUL3 ATP8B3 ENSG00000258748 FOXL2NB LMNB1-DT PPT1 EIF2AK4 ENSG00000237174 CEP78 DTD1 ACTG1P15 IPPK CD63 RNU6-1106P COL8A2 TGFBR3L CTHRC1 AC090503.1
CHKA GCFC2 AARS2 LOC105371956 UNC45B RPS6KA5 ENSG00000240006 MIR3155A NOP58 SLAMF7 ENSG00000229970 TRDJ1 DUOX1 GPM6B ZSWIM6 CKAP2-DT PER3 JUN BHMT2 CIZ1 DUSP7 ENSG00000219993 ENSG00000252011 ENSG00000255339 COQ10A
SRCAP ENSG00000248884 CUL2 NOX5 CAPN7 CKS2 RFX1 LOC124900399 NFATC1 MIR1251 ENSG00000264187 MICALL1 SCYL3 STAT6 PNPLA2 OXGR1 SUN2 CACNG2 ITGAV FAM222B ENSG00000261459 PURB PNPLA4 GFM2 KRT23
IPO13 AC008115.1 EIF4EBP3 AC064836.3 SH3BGRL2 ENOPH1 BACE2 N4BP1 RPP40 LYSMD4 TSC22D4 STX8 BCRP3 ENSG00000225226 MLLT6 ZBTB25 CFAP97 LSM3 ENSG00000258104 EEF1G TRPS1 SNORD127 AC009053.2 SSH3 CASP6
SLC37A2 UVSSA BYSL ATAD3A DNAJC8 VRK3 DNAJB4 MTIF2 SNHG11 PTPN12 AC078929.1 PAICS BRD8 ZNF706 RPL13AP6 MYL5 LINC01465 CNTF HIC1 GOLGA7B-DT TMEM44 SKP1 METTL3 RN7SKP34 BDNF-AS
PABIR2 NKILA ENSG00000248949 PHKA2 DIS3L ENSG00000229112 GALNT7 ENSG00000215146 AC244453.2 ENSG00000279993 ENSG00000183514 PPEF1 TXNDC12 MIR7153 SNORD34 RNU6-928P COPS7A PARP11 ENSG00000234352 NABP1 PSMG3 CSNK1D EXOC5 AP3M1 ATAT1
PRC1 TNFRSF19 CDH23 MAN1B1-DT BSDC1 ITCH CELF4 H2AL3 EXOC2 RPS2P37 MCM9 ZNRF3 RUBCN ENSG00000252787 HIBCH RN7SL525P CEP112 BAP1 NCCRP1 LINC02236 EML5 ZNF667 TATDN1 RACK1 YAP1-DT
LINC02093 ENSG00000278999 PIGO KCNIP4 C20orf96 RNASEH2B SMS ZNF143-AS1 PSMA6 VDAC2 TTYH1 ENSG00000226595 LINC01821 CAST AC044849.1 ENSG00000267552 ENSG00000250061 OTUD7B FENDRR KCNH6 CDK2AP1 ENSG00000223508 MDM2 AGFG2 ENSG00000254328
KIF15 IFI16 PLA2G4C YES1 TBCCD1 PPP1R9B IER5L SERTAD4 ATP6V1A ENSG00000213594 SMYD2 ZEB2 ENSG00000248422 ENSG00000213236 SUSD6 AC022364.1 COG2 Z85994.1 MED10 GFUS KLF7 LOC105274304 RNU4-16P ZRANB2 ENSG00000275294
CCND1 DAG1 ENSG00000270299 SLC22A31 PYM1 CENPT RN7SKP57 WNT7B PPP1R12B RAF1 BPHL TMEM135 SEC23IP PTPN22 TMEM256 FBXO30 FRY OSBPL6 USP24 ZNF700 FAM169BP CSRP2 AC104653.2 FLJ38576 MTND4P26
AC009961.1 ENSG00000227486 CCNI2 TBC1D8-AS1 TFR2 FIRRM ZNF586 STK10 KIFC2 RXFP4 APOL3 CASTOR3P TIGD6 RDH13 BFSP1 MTNAP1 IGF2BP3 RN7SL734P CAMK2N1 METTL23 ENSG00000235083 AP000915.2 SMIM31 ING2-DT HERC4
PKD1-AS1 LRRC14 LGALS3BP SLC7A11-AS1 BCL7A ENSG00000232098 CTNNB1 ENSG00000261420 KCNMA1-AS1 ZNF335 LINC02901 ADAMTS9 CRAT DHX57 RGS5 AC091045.1 CMTM4 SLC1A1 RAD54L PCMTD2 DPY19L2P1 VAV3 ZBTB17 RELT ENSG00000254779
PAF1 EPCAM ENSG00000283189 ALKBH7 AL008719.1 NUDCD2 LOC124902108 RPL10P7 TCERG1L SNCAIP-AS3 ENSG00000271202 CBL ZIC3 AC012150.1 AC093248.1 ECPAS SCARNA18 FRMD4A FLOT1 ENSG00000227589 ZNF236 PIGL RPS4XP12 ENSG00000223509 SATB2
CLEC2A MTND2P23 RHPN1-AS1 ACOT4 CHID1 ENSG00000279378 GLIPR1L1 BRIX1 ZNF250 RNF8 ZNF605 PARP10 ABI2 PAN2 MRPL15 RCOR1 PIWIL1 SOX9-AS1 ARFGAP2 ENSG00000268614 HDAC4-AS1 RNF5 RN7SL592P TRIM16L DNAJC6
WDR25 CNBD2 TFCP2 RPL23AP55 NDFIP1 SULT6B1 CSRNP2 RMDN2 ZNF136 ZNF790 TMED5 STAT1 ENHO SUV39H2 ENSG00000224505 SERPINB13 MIR3173 ZBTB40 RNU6-1327P KMT5B GLUD1P2 ABHD16A ENSG00000260650 PIGG PIGZ
ZBTB12 ENSG00000184012 C1GALT1 ENSG00000273066 CCDC78 ACAT1 NLGN1 ENSG00000262097 LOC105370921 SCMH1 PKHD1L1 SCGB2B2 CD46 ADK SERHL2 LINC02862 PPRC1 SLURP1 FGF14-AS2 TPK1 SLC12A6 RNA5SP85 AC019131.1 MLEC LINC03052
APC2 CCN2 WDR45B CHPF LYRM1 HSD11B2 ZNHIT2 ODAD1 ATP6V0A4 ZNF572 RNF207 AL645608.8 ENSG00000260328 PATL1 CNTN1 DNAJC25-GNG10 AL353708.3 CD81 TST TSNAX-DT RN7SL73P MAPK1 ZNF37A SGSM2 AC096588.1
CBR1 TALDO1 ENSG00000244513 ENSG00000159712 TTC36-AS1 RN7SL446P ENSG00000228848 TYMS FMNL1-AS1 PEX3 ZNF25-DT MB GAS2L1 LOC112268270 BAIAP2 MIR6891 ENSG00000253695 SERPINH1 RNPS1 ENSG00000235491 LINC01716 KLHL8 OAZ1 SLC25A15 ENSG00000233797
PRDM10-DT RNU4-2 SRFBP1 CSNK1A1 SLC25A12 NCAPH2 ENSG00000268186 MZT1 CYSRT1 EXD1 ENSG00000227910 LINS1 CEP83 CHRNG MIR4512 LMBRD1 AL844908.1 HCCS PTDSS2 DOK7 CLN3 PPP2R5B SNAI2 KHK AL035427.1
DEGS1 ENSG00000263312 PDE7B AP003419.3 AFAP1 FLRT3 DNPEP-AS1 CDC25A ANXA9 ENSG00000219619 RNVU1-2A ANKRD11-DT EFCAB13 MIR6797 TRMT2A MED4 EXOSC5 FSBP KDM5B ENSG00000264589 MIR550A1 ACTMAP MIR638 COL9A3 CNOT10
TRBJ2-1 SPECC1-DT GNPTAB SIAE CLN5 MAU2 HSD52 ZNF891 DHFR INO80B-WBP1 OXSM DDX5 TMEM37 AK2 KDM4B ATP6V0C NRSN2-AS1 CDCP2 FANCL GPHN CEP95 CASZ1 TMPRSS11F EBLN3P DNAJA2-DT
EIF2B5 SPDYC NIBAN3 USH1C AL513314.1 PSCA TCL1A CDK5RAP1 CCDC183 TMEM198B CHD5 LINC01285 ENSG00000261575 TRPM8 ENSG00000231770 AC005972.1 LINC01587 CREG1 ZCCHC7 COMMD10 NOD2 CYB561A3 ENSG00000258179 DRAP1 ENSG00000272562
IL17RC SPOCK1 DDX46 HMGB1P36 RXRA AC112236.2 GRTP1 FMNL1 TRIM9 RN7SKP175 RPL22 TRUB1 MXRA7 ENSG00000255234 AP001107.3 AL713965.1 SPAG4 RBM26 SERPINA13P ATP1A1 ASRGL1 DDHD2 ENSG00000233747 SH3BP2 FTCD
ENSG00000270605 ARTN CYP4F3 FBLN2 ENSG00000233996 MEGF8 STK40 LRRTM3 DHODH CERKL HOTAIRM1 PARG DSG2 RNU7-195P GBF1 CRYGEP LOC100533667 RBM48 SYTL5 MCCC2 MAPK3 BIVM ADORA2B NR2F2-AS1 RNVU1-28
DIP2B BCL10 RALGDS AC008914.1 ARF1 TRIB1 KCNN1 RAET1E-AS1 ENSG00000233639 NKAPD1 GSAP LMNB2 TMEM59 TLE3 AC048341.2 ADGRF4 TNPO1 MEIOC MRM1 DDB1 KRTAP12-2 KLC1 ADGRL2 APOA5 DHCR7-DT
IL15 VPS11 RAB3IP AKTIP DEFB134 RDH16 NT5C3B LINC01703 MVB12B RFX5 OPHN1 ENSG00000260443 CYB5B UBTF NAMPT ARHGEF6 ENSG00000241572 DCP1B KCNJ1 AL080317.1 ARMH1 MIR550A2 GAPVD1 TCF25 ENSG00000224896
IQCB1 ENSG00000234509 TNFRSF10A PSMG4 PRKAR2A JMJD4 ENSG00000275674 ULBP1 ENSG00000279489 ZNF221 ENSG00000262481 USP9X ZC3H6 COPS8 COX6B2 BCKDK MEIG1 URAHP CYB5R4 ENSG00000228700 TOR4A SIPA1L1-AS1 CFL2 CPLX3 LAP3P1
NDUFB2 ANXA4 RWDD3-DT BAG5 ENSG00000186184 ENSG00000233270 CDCP1 ZNF33B HLA-G NEMP2 NXNL2 ADAM10 ENSG00000228323 DROSHA RBMX2P1 MAGIX AL355490.2 ENSG00000275981 RN7SL244P PPM1H NECAP1P2 LAMP1 GTF2A1-AS1 BICDL1 ENSG00000251675
KIAA1586 KRT18P1 WDR54 SCG5 AGK SPTBN1 TOB1 TAF2 VTI1B AC098828.2 URGCP-MRPS24 AC068675.1 CADM2 CTNS PRAME MRPL54 OTOP2 ASTN1 SLC25A13 PTGES3L HSD17B3 PTK2B SMIM19 ZNF426 PNKD
SLC38A2 AC134349.1 IDNK PCBP2-OT1 GLCCI1 SSPN-AS1 MORC4 INMT SH3D19 RNA5SP200 MLIP-IT1 LFNG FASTKD5 ENSG00000226355 CFAP298-TCP10L AC096920.1 THUMPD3-AS1 SELENOI P2RX4 ARMH4 FSTL3 TRAJ24 RNA5SP204 NDUFV2 ABHD6
MIR99AHG TENM4-AS1 ZNF449 RTN4RL1 VAPB YTHDF2 POLR2F-AS1 FOXF1 PDHA1P1 MTG1 PROSER2 ENSG00000230192 AL512288.1 TSR1 ENSG00000260239 TSPAN13 LSP1 RBM22 REN RAB3A ARVCF ZNF252P CLIP2 RALY BICDL2
SLC25A42 MEST ZFP3 KRTCAP2 BRSK1 LINC03002 COX14 ENSG00000259033 AC144836.1 MAP3K3 SERINC2 TP53INP2 RB1 RGS17 PAXBP1 EHD3 PCAT19 PDLIM7 AP006287.2 CPT1B AGBL4 ENSG00000244300 MUTYH RTRAF MIR4757
ALDH1A3 ENSG00000232727 CDS1 CASP2 AXIN1 CRACDL UGGT2 AC093627.7 RALA ANKRD36B ENSG00000230710 AC120042.1 CLTC ZNF510 RPS10P11 TACO1 TYW3 EXOC4 DUS3L Z95114.4 GDPD3 B3GNT2 CD55 MPST BEST3
SOWAHB ENSG00000279960 PDHB GHDC SGK1 FAM47E HEATR1 ENSG00000271040 ENSG00000282827 ABCC11 ENSG00000227953 SNORA13 ACE2-DT SLC33A2 ENSG00000224361 TUBAL3 MAB21L4 OPN3 RCBTB1 TEF GSTA5 RSF1 PEX7 YTHDC2 CHST8
USP32 AC100788.1 GOLPH3 LOC105369329 ENSG00000215878 ENSG00000213204 SLFN5 AL139099.4 TMEM38A PCDHGB2 DCAF13 FADS2 EPHA2 LINC01409 ACOX3 ZNF419 BAMBI TFEC NECTIN3 UTP3 ENSG00000280571 DHRS7 TRIM35 MMS22L NBPF12
WNT5B DYRK3-AS1 ADSL KMT5A ANKRD37 MTUS1 VAPA JAG1 SEC61B ENSG00000130703 HSPE1-MOB4 ITGAL MRPL1 FARS2-AS1 RBM26-AS1 DNMT3B C4orf36 TESK2 ENSG00000223419 LATS2 CAMK2A EPHB1 APBB1IP PGGHG AL583722.1
RNU6-170P PPP1R13B-DT MINK1 AC134772.1 CREB3L4 MIR3621 ANO1 ALG13 SPAG5 TTC23 NUBP2 AC079031.2 SNRPA1-DT SDK1 CARD8 SMPD2 RGMB ARL4D ARHGEF7 ZNF551 FAR2 LINC02777 UBXN2B UBL7-DT PDE1A
LOC102546299 LYLDT1 GSK3A TRAF4 FAM222A ZFAND1 TRBV20-1 CFAP99 VIRMA-DT SLC38A9 RGP1 ENSG00000258466 AC005096.1 ENSG00000223797 BBX SETD9 TREX2 ZNF555 SPIDR RNF225 PPP1R12A GPI TFRC GJB3 MEF2D
JADE2 AMPH RGS3 ROBO4 KLK15 SNORD104 ATAD2 WDR1 GLI2 TRIM45 WDR35-DT SMARCAL1 LINC03016 PCLO AUTS2 PIH1D1 SMIM29 TVP23B AC073486.1 NBPF3 NAE1 DPM1 LRRC34 KIF3C KANSL2
LOC105378333 SLC31A1 LYSMD2 LOC105379109 ESYT1 ZNF350 BBS10 ENSG00000233933 ENSG00000267120 TSNAXIP1 MGST3 SIGIRR AC027031.2 MMACHC ENSG00000116957 CEACAM16-AS1 MAST2 TGFBR3 PHF7 CYP4F22 FAM13A IARS1 VPS26A FBXO27 ATXN1L
ARFGAP3 ENSG00000235371 YPEL3-DT CRB2 KRTAP5-14P FKTN-AS1 KCNG3 EFCAB10 CDC37 ENSG00000253552 GBA2 ENSG00000278813 INTU GADD45G PIK3C2B PDCD7 ENSG00000271361 SCFD1 SNORD54 AP000355.1 ENSG00000283580 ENSG00000214189 CXXC1 ETV2 ENSG00000214826
COX6A1 LOC101927588 MANEA VPS26BP1 SAPCD2 UHRF1 PKNOX1 AC012306.2 LINC01431 NCF4 SCIRT AGMAT UGT2B7 ANKRD20A5P EMID1 KCNIP2 ENSG00000279966 SP110 LRG1 EHBP1L1 NENF GFI1B PDHX DRC5 ENSG00000278966
ENAM ABITRAM ENSG00000269549 NECTIN4 ANKAR H1-5 FHIP1A NCOA4 MIR635 ENSG00000254190 VEZT PTGES2 SNHG7 HCFC1 DNTTIP2 RAB22A HIBADH ENSG00000253966 ENSG00000260735 ENSG00000258244 HAUS4 ENSG00000233117 ADIPOR2 YY1AP1 ENSG00000232212
TMEM54 PRELID3B AC008957.3 ATP6V0D2 VANGL1 GGT1 ENSG00000260173 JMJD6 NKX3-2 TIGD1 GLT8D2 NDUFB7 ENSG00000266208 FLVCR1 CLN8 ENSG00000230021 KRR1 MIR4495 ZNF875 NFATC4 AC105935.2 SP100 PLEKHA8P1 CSNK1G1 MIR6821
STAG2 KHDRBS3 ESAM ZNF512B AC243585.2 SLC35A4 TRABD2B ENSG00000253919 RWDD3 GPR155 PDXDC2P-NPIPB14P PXN-AS1 ECM1 AC021224.1 GGACT PCBP2 ATP5F1E ENSG00000255872 LRRC49 THBS4 DYRK2 IKBKG GPHRB NEXN PSMD5
ENSG00000171570 PTPN23 SNX11 MBOAT7 AC007663.3 ERBIN CTSV NT5DC1 MBLAC2 STAU1 MAP2K7 AC245884.8 LGALS12 RAB30-DT ENSG00000231856 HMGB1P50 CTU2 LTO1 RFC4 ARMC10 SNHG20 CELSR2 SLC2A1 AC010198.1 DSG3
KIF3B TNFRSF25 SND1 ENSG00000236008 PFDN4 ZNF439 ENSG00000247699 ENSG00000224579 TBC1D30 CYLD SLC33A1 ABCC3 EHHADH KLHL38 NAPRT FSTL4 ACADVL PARN EFR3A PHF23 ENSG00000253390 LGI2 ANXA2 TRIM31 UBR1
KCTD16 ENSG00000223653 SDC1 RPL35A CRADD DACT3-AS1 IFT88 ENSG00000243680 STRIP2 AC096745.2 AC010997.5 PATL2 CDC45 DIP2C POLL WDR4 SIRT2 RN7SL41P ENSG00000168852 RPS20 OLFML3 NXPH3 VWF ENSG00000228737 AC073050.1
SHROOM2 MAFB ANKRD18B CAND1 XKR4-AS1 DENND1A TMEM209 GDF15 RNU6-700P ZBTB49 AC073263.1 C15orf62 CLDN11 ENSG00000272916 METTL2B TENT4B PAN3 PTP4A1 LOC124900268 IL5RA SCLT1 DYSF ACACB NOS1AP PLEKHA7
C11orf71 SEPTIN7 RAD1 VBP1 SF3B4 GPX3 KMT5C RNA5SP60 SREK1 AC242426.2 COQ8A ITSN1 LTA4H AL158147.1 CNTRL PITPNM1 SDHD EOLA1-DT FHL2 MICALL2 CNOT2 ESS2 FAM180A SPRED1 CPA6
AL132655.2 FOXRED2 IGFBP3 PLSCR5 MIRLET7IHG NEMP1 PCGF6 ENSG00000254799 ZNF546 VILL RAB40C RAB4B HEATR4 RILPL1 CYP3A43 UQCRB AC074032.1 WNT2B ENSG00000274562 SNCG UCHL5 KCTD11 UTP23 STAG3L4 LTBP3
LPIN1 ENSG00000237854 POLR3C ENSG00000228918 AC016027.3 NUP133 AC138512.1 LDOC1 NLRC5 RHBDL2 ACTG1P16 GLE1 UBE2D1 AC020658.5 ZNRD2 PYCR1 A1BG ENSG00000241907 CCN5 MANBA LOC105370764 STAG1 PVT1 CCR3 USP48
SFR1 ENSG00000230555 NPC2 ATF7IP MIR212 SLC39A8 CEP89 LRP4-AS1 ENSG00000249740 MIR7156 AMDHD2 FGD6 GCN1 INTS11 RUFY2 RNU7-160P SEC61A2 ZNF718 P2RX2 AC026462.4 MST1 AC008277.1 DYNLRB2 ARFIP1 LPCAT4
AJUBA GPATCH2L ART3 AD000671.3 ZNF483 ENSG00000267191 MELTF-AS1 CYP39A1 TIMM13 SOCS5 VPS13C ZNF567 SNRPC ZNF260 GNA12 SLX4IP PTPRR WDR70 CD47 COQ8B BBC3 BCL9L ENSG00000280671 TP53I3 PBX3
TMED10 PLSCR4 APOBEC3B TRMT6 POP5 UBN1 TSC22D1 SPESP1 FBXO9 RNF43 RAB39A SAA2-SAA4 ATP8B1 AMFR ENSG00000250644 DNAJC30 ENSG00000283528 RAB26 ENSG00000266960 SLC16A5 DNAJC3-DT LRRC27 ARHGAP21 LOC124900193 UCHL3
ENSG00000242770 LOC124904522 NAA40 MRS2 SLC9B2 GINS4 MED17 DACT3 LINC01089 ENSG00000253923 P2RX5 PXDNL HDAC4 RPL9 SNRNP27 LINC01635 ENSG00000128438 ENSG00000278938 LINC00665 AARD COMMD4 KRTAP2-4 FGFR3 ENSG00000235214 ABCA10
ENSG00000228265 ENSG00000254699 AC124276.1 GJB5 PRICKLE4 KCTD15 SYS1-DBNDD2 ENSG00000227482 BNC2 YY1 SIPA1L1 AL022315.1 AGO2 GK BICRAL PDK2 CMARR ATOSB CSF2RB ZNF337 ENSG00000267110 PSMD6-AS1 ZNF524 AP001063.1 AQR
LOC100131496 LIAS SMURF2 ROPN1L AP001269.4 FBXL18 UQCR11 LRRC71 LOC102723971 ENSG00000231920 RNF130 PARP6 BBOX1 OCRL AP005264.4 ENSG00000225513 CDC20 ARL5AP3 NAA38 FAM219B UNC80 ZFYVE1 MCOLN1 AC012366.1 ENSG00000233483
MRTO4 LMNTD2 PITHD1 RNF175 HAUS6 BEX3 ENSG00000220378 ENSG00000259088 ENSG00000260537 ENSG00000255669 S100A12 AC009522.1 SRA1 RPL3P7 PHF13 ENSG00000270876 ENSG00000283321 SLC26A6 SLC7A7 ENSG00000223734 RBAK-RBAKDN RABGAP1L RPAP1 VHL TRD-AS1
CLK4 TAPT1 ARL6IP6 PTP4A3 FAM204A PGM2 CSTA CASP1 AC019211.1 CREG2 CTR9 ZNF888 TXNRD1 UNC119 HNRNPA2B1 AL023803.3 ENSG00000233275 CDC20-DT MIR4675 ZNF35 LOC105371240 ENSG00000270518 BMP8B STK32C SLC12A2
AC144450.1 POLI PAK4 AC107993.1 RALGAPB POLA2 HSD17B1 PPP1R15A PGS1 AC021549.1 EEF1A1 BRD9 CDC42EP1 ARPP21 NPHP3-AS1 PDLIM1 PRKAA1 USP17L24 DENND10 PFAS NECAP2 TLE1-DT THBS1 C14orf93 CDKL5
DIAPH3-AS1 ENSG00000235159 MIR4520-2 AC002310.2 SLC16A6 PPP2R5E NREP NUP153 ACCS ZNF511 ZMYM5 ENSG00000267321 ZER1 C9orf152 PRTFDC1 ARHGAP45 TRA2B ENSG00000267475 FGFR4 URGCP SLC28A3-AS1 ENSG00000231196 MYOZ3 MRPS31 ARMC7
ZCCHC8 DNAAF3 FAM227B CEP43 FBXO11 TXNDC9 LRIG2-DT AL080276.2 ENSG00000257155 POLR2L ANAPC11 TSPAN9 TLCD4-RWDD3 STX2 AC012358.3 AC138466.1 RPL10A TIRAP TARBP1 Metazoa_SRP TOB2 LOH12CR2 OLMALINC ADD3 ENSG00000126861
MYO5B ENSG00000260219 LOC105374655 THAP1 RPH3A TMEM14B-DT ENSG00000260352 KHDRBS1 ARMCX4 ENSG00000266969 SLC44A3-AS1 ENSG00000164053 DSC3 SSR2 ADAMTS19 LOC101927608 ENSG00000269054 NEMF GABBR1 DHCR7 HDAC10 ENSG00000279476 ENSG00000213297 ENSG00000279320 ENSG00000260914
AC005256.1 GATA3 NAXD-AS1 HSPA1A ITPRIPL2 TBC1D31 IDI2-AS1 FAM47E-STBD1 MIDEAS WDR11-DT NDUFS3 SPTB ZFP91 ZNF76 SBNO1 TPD52 SCAF11 DTD2 MTCO3P12 YWHAQ ATXN10 FBXL20 ACP5 DBNDD2 EIF2AK3
ACER2 ENSG00000279742 IQCH AMZ2 IFT74 RASSF8 LOC105372988 PTGR2 STAG3L5P RNF4 TMEM33 GSK3B-DT SACK1H TUBB8 SHC1 C2orf42 ATP2A3 ENSG00000203321 WDR41 REXO2 MADD N4BP2 PSMD7 NCKAP5 ERMP1
AVL9 RNF180 WIZ ZNF331 RAD51D ENSG00000256372 PHF21A RBKS TAF5L ZNF675 AC116021.1 ZNF892 ENSG00000254791 CALCA POGZ MTFMT HLF DYM RARS1 RPS17 SLC25A27 RSL24D1 LOC124906892 TSTD3 FMN1
MGA ENSG00000255568 TXN2 AL133304.1 BAIAP2L1 SKIC2 AC135050.5 UQCRC2 NDUFAF1 ACADL ACSL1 LOC105370947 TCP11L2 SAP30-DT TTPAL SPTAN1 SLC27A6 RFX3 TMX4 Z82244.2 ENSG00000224086 PATJ RNA5SP146 AC106028.2 FKBP1A
PTPN2 RNU6-205P ACAP3 ANAPC16 SLC9A8 TPRG1 ABI1 CREM ARNT RAP1B NTM-AS3 PPP3CA-DT APCDD1L-DT ENSG00000261067 PTPRE ENSG00000266373 RN7SKP192 TRG-AS1 LINC02583 GAREM1 ENSG00000229324 ST8SIA4 BTG1 ZNF235 AC009133.4
CAV2 ENSG00000257666 MBD6 NFKBIA LIPG TMEM125 ENSG00000228450 KIF18A TMEM242 NCOA3 SUGP1 TAMM41 SLC4A7 CPA4 AC008443.4 TRHDE FOXK2 SRP72P2 SETD4 TVP23C ENSG00000261439 ACTA2-AS1 FAM228B AC116158.2 AFMID
FOXP1 CCDC69 NAAA LOC100420119 ENSG00000264813 RPSAP62 ENSG00000176222 ZNF140 SYT7 RBM25 PTGES3L-AARSD1 CRYBG2 INF2 TRIM36 SCARF1 SPTSSA ENSG00000281655 AL021878.2 ENSG00000280212 VPS13B-DT ENSG00000234571 KIF16B PLK2 CCNB1 DCAF8
TRBJ2-2 ZFAND4 CYP2C18 FAM241A KREMEN1 LOC105372430 ZNF713 GAS7 ATP1A1-AS1 FRAT2 DHX35 MRFAP1L2 TM9SF3 PDZRN3 TROAP RN7SKP12 FOSL1 CDNF VASH1 RDM1P5 C6orf47 AC145423.3 ADGRB1 ENSG00000274322 RRN3
PECAM1 SCARNA17 AC060234.3 ARC PPP2R2A HLA-DOA TAF1 CORO2B CUX1 SLC39A11 ENSG00000224886 CABLES1 SLC9A7 ZNF24 BUB1 ENSG00000267314 AL118522.1 STKLD1 ECI2 QRICH1 ADISSP KBTBD4 NFYA GSDMC ZNF263
ENSG00000217686 ENSG00000236677 AC044798.2 ERP44 KIF23-AS1 HDAC8 WASF2 AC008966.2 SEC1P HTATIP2 ZNF488 CDKAL1 CBX5 ATE1 TMEM86A LARS1 TSSK3 SIRT4 CATIP ZNF843 CTNNBIP1 SLC49A3 ENSG00000229598 MHENCR HSPBP1
ATP5IF1 PYURF NT5DC2 ENSG00000239944 MPHOSPH8 ENSG00000249898 ATXN7L3 CCDC24 PTCD3 SLC5A6 EPB41L4B AC119677.1 ENSG00000280187 FJX1 FAM86GP HIF1A-AS3 ENSG00000196085 NCKAP5L DIABLO MAPK12 MIR933 TRIM24 TUSC3 TWNK HOXC4
LINC02029 ELMO3 CNOT8 DRC12 SGSM3 ADAMTS18 PAPOLG ENSG00000263873 HTRA2 AP4B1-AS1 S100A3 ABCB10 C5AR2 CORO1C EIF4A2 PFKFB2 ENSG00000233825 CIBAR1 TIAL1 SAR1B RNVU1-15 DDX19A-DT AC007250.1 PTPN4 ENSG00000235013
CYP19A1 MICA GSR WNT5A ENSG00000223478 HK2 ENSG00000259375 ENSG00000227014 FBXO4 EXOG UBP1 ENSG00000282682 CFAP73 LINC00570 CDH1 RERE ADGRF5 IRF9 MAPRE1 AL449266.1 ENSG00000279629 ENSG00000280362 ENSG00000224758 FNDC11 HSPA13
GABRE POLR2K CBLN3 LIPC ARMC5 HSF2 SFT2D3 TMEM259 DEPDC1 TMEM69 SPPL3 KRTAP2-3 UGDH MED13L PDIA4 MSLN ENSG00000282840 AC009486.1 ENSG00000259319 AC009133.2 TMEM80 MGAT5B ENSG00000277511 PDE5A PCTP
SNORD42B TMEM87A AL451069.2 MAP6D1 MLF1-DT AL451085.1 KANK1-AS1 QKI GNS ZBTB3 ZC3H8 FASTKD4 ENSG00000235501 DNAAF8 AL365295.1 MARVELD3 ALOX12B SCAND3 SLC27A3 MIR4521 CCNE2 AC015712.7 DGLUCY HCN4 ENSG00000261431
NPM1 SNHG1 ZNF670-ZNF695 OGFR ENSG00000256646 IGSF9 ADAT3 LRFN4 AC112907.3 SSR4P1 TRAPPC13 MACC1 ENSG00000280233 PACSIN2 SH3BP4 RSAD1 WWOX ADAM11 FAM187A IGHV1-24 NINJ2 COA4 CD82 AL022310.1 VIRMA
HAL KBTBD3 PRDM6-AS1 Z99572.1 COA8 AL451007.2 ENSG00000267598 MT-TE ILDR1 ENSG00000257345 U8 KRT2 RNA5SP237 PGM5P2 AL603840.1 ANKZF1 RRM2B PIERCE2 PGGT1B PGM1 GEMIN5 SLC6A4 STXBP5-AS1 AC018521.4 SGO1
MTX1 AHSA2P ENSG00000226570 SLC6A11 SC5D ENSG00000267760 PLB1 ACE2 LOC102723324 RPP38-DT B4GALT1 LINC01354 ATP2C1 PCDH9 MIR7152 MRPL51 ST6GAL2 TSNAX-DISC1 BTRC LONP2 L3MBTL3 TMED8 MIR3972 CPNE1 NID1
HS3ST3A1 SEC24C LETM1 ZNF212 SBF2 UPF3B NEK5 TRPA1 DNPEP RNU6-914P AL353803.4 AL627171.1 MB21D2 FZD2 CCDC9 ANXA2R MED13 WDCP ANKRD33B PKIG FGD4 PELI1 FECH ENSG00000251844 ENSG00000274430
CPEB2 ITGA1 AC005013.1 TUBB4B AP001160.3 FCGR2A AP001267.4 ILF3 MRPL21 CCDC77 CCNB3 AKR1B15 SYT5 AC026785.3 FAM171A2 HMGCL RCAN1 RNA5SP21 DYNLL1 HARS2 ERCC6 BCL6 CACNA1D ITFG1 SPINK6
LINC-PINT AC087588.2 AHCY MIPOL1 PDF AL109933.1 CDC42 IGSF1 MIR135B SMG1P5 H2AC21 DR1 FKBP10 RIOX2 ENSG00000240790 AP1G1 AC124861.1 ENSG00000279711 ADAMTS17 KIF7 ACVR1C ACOT7 ZNF587B PSMD3 HEPH
KSR2 ATF6-DT GAPDHP22 DKKL1 MIR3912 CALB2 MIR6815 ZNF620 TMEM106C ANO6 NUTF2 ARHGAP31 CFL1 ENSG00000267452 ENSG00000229155 ENSG00000258653 TAPBPL ARL2-SNX15 ENSG00000189145 WDPCP IRF7 WWC2-AS2 CARMIL1 IL10RB ENSG00000271269
APPBP2 CACTIN AC004691.1 FUNDC2 RN7SKP187 ANAPC15P2 CALCP POFUT2 LOC124905170 LSM14B C6orf52 CALB1 PCOLCE DDX52 ENSG00000230098 ARG2 SNORD13 FBXO41 STARD3 PRCD PGF WEE1 BRF2 MYO7A HCAR2
STXBP3 RPL37 MISP FKBP3 PPP2R5C NUB1 TRPT1 ETV1 S100A6 ENSG00000236908 LINC01993 SH3TC1 MRPS30 MIR5588 CUL4B PLK3 SMARCC1 GBP1 PSAT1 AC074212.1 UNKL SYNE4 SLC7A2 RPL23 SLFN13
PYCR3 HDAC11-AS1 DLGAP4-AS1 AL136295.2 CELF6 SMAD3 FAM169A LINC01411 KIAA1191P2 ARID1A SERPINF1 ENSG00000269637 TJAP1 UBB RABEPK TTC27 LOC105371574 AC124290.2 HNRNPUL1 LDLRAP1 TMED7 ENSG00000215156 UNC5A CYRIB ATXN7L2
AC003991.1 ENSG00000282097 DST ENSG00000259060 LRRC52-AS1 AC024267.6 ZNF213 EMC9 AC099541.1 RNF139-DT CLDN12 OFD1 DHX15 GPRC5C POLR2G ZFAND2A AC020659.2 ENSG00000144785 IKBKB-DT MVK CLPX ENSG00000231468 PHETA1 DGKH CPLANE2
PMP22 ENSG00000281873 TMEM106A TMEM268 GALNT14 ENSG00000234683 BRICD5 ADCY6 SDHAF2 ATP6V0E1 AC087239.1 MIR3178 PLIN2 IFT172 Telomerase-vert CILK1 CCDC82 ACOT13 CRYAB SKOR1-AS1 SVIL KRT8 SSPN TAC4 TNFAIP8
AL034428.1 ALDH1L2 ENSG00000274259 SRM PLS1 APPL1 STYX TEP1 ENSG00000277427 ENSG00000283108 RAB33B TMEM266 SPIN4 TBC1D9B SCUBE1 HMGN2 SELENOK HERC6 POM121L2 KDM4C XPO6 NRDC IL22RA1 ALG12 ZNF554

Factor: GRHL2 (grainyhead like transcription factor 2)
